Otolemur crassicaudatus: curated Gene Ontology annotations
Source: UniProt-GOA
Evidence codes: ISS sequence or structural similarity

G protein-coupled opsin signaling pathway (biological process, GO:0016056)
- RHO (Rhodopsin): involved in, ISS

G protein-coupled receptor signaling pathway (biological process, GO:0007186)
- RHO: involved in, ISS

absorption of visible light (biological process, GO:0016038)
- RHO: involved in, ISS

phototransduction, visible light (biological process, GO:0007603)
- RHO: involved in, ISS

removal of superoxide radicals (biological process, GO:0019430)
- MB (Myoglobin): involved in, ISS

transducin-mediated opsin signaling pathway (biological process, GO:0141190)
- RHO: involved in, ISS

11-cis retinal binding (molecular function, GO:0005502)
- RHO: enables, ISS

G protein-coupled photoreceptor activity (molecular function, GO:0008020)
- RHO: enables, ISS

NADH dehydrogenase (ubiquinone) activity (molecular function, GO:0008137)
- MT-ND4L (NADH-ubiquinone oxidoreductase chain 4L): enables, ISS

nitrite reductase activity (molecular function, GO:0098809)
- MB: enables, ISS

oxygen carrier activity (molecular function, GO:0005344)
- MB: enables, ISS

peroxidase activity (molecular function, GO:0004601)
- MB: enables, ISS

cytoplasm (cellular component, GO:0005737)
- CRYAA (Alpha-crystallin A chain): located in, ISS

membrane (cellular component, GO:0016020)
- RHO: located in, ISS

mitochondrial inner membrane (cellular component, GO:0005743)
- MT-ND4L: located in, ISS
- COX5A (Cytochrome c oxidase subunit 5A, mitochondrial): located in, ISS
- COX8A (Cytochrome c oxidase subunit 8A, mitochondrial): located in, ISS

nucleus (cellular component, GO:0005634)
- CRYAA: located in, ISS

photoreceptor disc membrane (cellular component, GO:0097381)
- RHO: located in, ISS

photoreceptor inner segment membrane (cellular component, GO:0060342)
- RHO: located in, ISS

photoreceptor outer segment membrane (cellular component, GO:0042622)
- RHO: located in, ISS

plasma membrane (cellular component, GO:0005886)
- RHO: located in, ISS

respiratory chain complex I (cellular component, GO:0045271)
- MT-ND4L: part of, ISS

sarcoplasm (cellular component, GO:0016528)
- MB: located in, ISS
